Chronic Benign Proteinuria
Homo sapiens, Rat Genome Database disease ontology annotations

An autosomal recessive condition characterized by onset of isolated proteinuria in the first decade of life. The proteinuria is nonprogressive; affected individuals do not develop renal disease or impaired kidney function, and they do not have additional associated abnormalities.

Identifier: DOID:9005529
Synonyms: PROCHOB
Parent terms: is a proteinuria
Evidence codes: IAGP association of genotype and phenotype

Genes annotated directly (1):
- CUBN (cubilin): IAGP from ClinVar; IAGP from OMIM; IAGP from ClinVar PMID:10080186; 7 more
